antimicrobial humoral response
Bos taurus, Gene Ontology annotations

An immune response against microbes mediated through a body fluid. Examples of this process are seen in the antimicrobial humoral response of Drosophila melanogaster and Mus musculus.

Identifier: GO:0019730
Parent terms: is a humoral immune response; is a defense response to symbiont
Child terms with annotated genes: antibacterial humoral response (33); antifungal humoral response (3); antimicrobial humoral immune response mediated by antimicrobial peptide (56)
Aspect: biological process
Evidence codes: IBA biological aspect of ancestor; IEA electronic annotation; ISS sequence or structural similarity

Genes annotated directly (3):
- COLEC11 (collectin subfamily member 11): involved in, ISS; IEA
- F2RL1 (F2R like trypsin receptor 1): involved in, IEA
- LOC505033 (cystatin-9-like): involved in, IBA

Further genes annotated to more specific terms (72):
P62808, TF, PPBP, CXCL8, FAM3A, CAMP, CCL11, LPO, CCL5, H2BC26, CCL27, LTF, A0A3Q1LTY4, LOC616323, CATHL4, WFDC18, BPIFA1, WFDC15B, CATHL1, STATH, H2BC11, PGLYRP4, G3MWH4, G3MX02, LOC100297044,
CCL26, KLK7, PXDN, G8JKZ9, LOC512548, HSTN, CHGA, PGLYRP1, CATHL6, HRG, CCL3, RNASE6, WFDC5, A0A3Q1M3L6, KLK5, CCL21, H2BC12, WFDC3, LOC616364, CCL2, CCL8, P80343, GAPDH, G3N0F3, ANG,
CATHL2, H2BC15, LOC508666, RNASE4, A0A3Q1LPG0, RPL30, F1MJU1, PF4, WFDC10A, REG3A, XCL2, PLA2G1B, H2AC12, ELANE, LOC504773, WFDC10B, CXCL5, CATHL5, S100A12, CCL4, S100A9, G3N080
